GO term: cellular response to sucrose stimulus
Species: Sus scrofa
Database: Gene Ontology annotations
Description: Any process that results in a change in state or activity of a cell (in terms of movement, secretion, enzyme production, gene expression, etc.) as a result of a sucrose stimulus.
Identifier: GO:0071329
Parent terms: is a response to sucrose; is a cellular response to disaccharide stimulus
Aspect: biological process
Evidence codes: IEA electronic annotation

Genes annotated directly (1):
- CALCRL (calcitonin receptor like receptor): involved in, IEA
